# HMX1 (H6 family homeobox 1)

Organism: Homo sapiens
Source: ChEA3 tissue library, colon
Content: genes co-expressed with the factor in samples of this tissue

Co-expressed genes (300):
MAGEA4, MAGEA5P, RP5-860F19.8, OR7E62P, C1QTNF4, RP13-16H11.9, IGFN1, GFPT2, RP11-603B24.1, RP11-793I11.1, FBLN2, ALX4, VENTXP5, SQSTM1, IFNB1, AC004870.5, GDF5, OR7E10P, TLX3, AF013593.1, HORMAD1, OR7E108P, RP11-136B18.1, SIM1, IFNL2,
AKR1B1, NR0B1, OR7E122P, MAGEA10, PCOLCE, L1CAM, CEND1, TGIF2LX, CAPSL, RARRES2P2, IL1A, GDF1, BHMT2, RPL8, TM4SF19, C20orf141, OR10H5, ATP6AP2, DNER, RP13-565O16.2, MT1P3, CKS2, AC108938.3, MEIS3P2, CT83,
GPAA1, EPS15L1, AFAP1, RPL23AP14, IFNL3, FOXM1, HPCAL1, CTD-2027G2.1, YWHAQ, TRIML1, NKX2-5, RP11-536C10.17, HK1, BEGAIN, CHST3, DDX39BP2, PRAME, NR2E1, PNMA6A, TEX30, IRAK1, GGT8P, ESPNL, RP11-370I10.4, FSCN1,
FTH1, ANXA8, GAS2L1, SYDE1, TMSB4XP8, PTPRN, RP11-546B8.6, ATP2B3, AC079354.6, RP1-52J10.9, ADD2, HSF1, RP1-52D1.1, EMD, TIGD5, RNASEH2A, RP11-350J20.9, DUX4L27, CTB-31N19.2, RTF1, FAM133A, EVA1A, USP32P3, FOXO1B, CTD-2012J19.2,
RP11-536C10.19, CPSF1, PIP5K1A, PPP2R2C, FLNA, PHGDH, ALG1L14P, PSAP, NKAIN1P1, MAGEB6, RP11-1134I14.4, SLC4A2, ALDH1A3, DPYSL3, CDRT15P14, VBP1, DVL2, OR7E100P, ADGRB2, TBX18, MKRN2, FARSA, RP11-540B6.3, ITGB1BP1, SIGLEC18P,
SEPTIN14P4, RP11-758G22.1, RP4-673D20.5, VEGFB, RAD51AP1, OOEP, IFI6, PARP2, CKAP2L, NAP1L3, PRDM13, OR1F1, GET3, RP11-726G23.2, NFIX, TNPO2, ARL8B, NCOR2, GDI1, RP11-328P23.3, TRUB1, FAM50A, MAP3K6, WBP11, AKIRIN1,
RP11-402P6.13, RP6-24A23.6, CYC1, CTB-88F18.3, RP11-549B18.3, KANK4, PABPC4, TONSL, RP11-388K12.3, COX5BP2, CCN3, RUMY3, DDX41, RP3-461F17.3, PUF60, DCLK2, PTK2, NDUFA5P9, MASTL, GRINA, RP11-216P16.6, TRMT1L, TUSC3, AC006116.14, VGLL4,
STK32C, LY6E, AKIP1, GFUS, CSAG2, C8orf33, RAD18, VKORC1, AC113404.1, SORCS2, BIVM, CERS2, CD276, BRI3, CTD-2206G10.2, USP5, RP11-443B9.1, PSMB4, PFAS, CDKN2C, SRP72, PTGES, ARHGAP39, PACSIN3, TWIST1,
BOD1, SEC13, SLC52A2, RAD21, RP11-321L2.3, RAD1, TULP3, IRAK2, MAEL, BICD2, SPIN1, CENPW, VPS72, UCHL1, ARSI, PKN1, RP11-38O23.7, GS1-124K5.7, CHST10, SNAP91, TRIP6, PTPN20, C1R, RP11-12L8.2, PHF19,
NPBWR1, LAGE3, P3H3, TMEM108, CHERP, NASP, IRX3, SENP3, COL4A6, ANO8, AIFM1, CDK16, TP53BP2, EEF1D, RHNO1, OASL, MLF2, KLHL38, IL36B, SMC1A, SHARPIN, ZC3H3, ATXN2L, AHDC1, EIF2AK1,
COX6CP2, ZNF488, UBL4A, TTYH3, PPP1R14B, IGKV1OR2-2, DDX43, RP11-497H16.8, RHPN1, RAI14, AIMP2, ASPNAT, WDR54, FXR2, NAA10, RPL39P38, MRPL9, RP11-747H12.3, LAMP1, ADRA1B, AL034550.1, KCNG1, SOX12, UNC5A, IARS1,
RP11-341B24.3, ACTN2, FPGS, BRPF1, GNA12, PKN3, DTL, SLC47A2, TFDP1, CERS1, ZWILCH, E2F1, OGDHL, TEAD4, PSMB7, COXFA4, TRAP1, CDCA5, ANKRD2, CHM, NHP2, PRPS1, SDHC, SULT4A1, RIGI
